# peroxisomal transport: absent

Organism: Saccharomyces cerevisiae S288C
Source: Saccharomyces Genome Database phenotype annotations

Import of proteins into peroxisomes.

Genes whose perturbation gives this phenotype (9):
- PEX1 (AAA family ATPase peroxin 1): reduction of function, classical genetics, peroxisomal matrix protein mislocalized to cytosolic fraction PMID:2568633
- PEX3 (Pex3p): null, classical genetics, peroxisomal membrane proteins mislocalized to the cytosolic fraction PMID:10637226; null, classical genetics, required for sorting Pxa1p to peroxisomal membranes based on loss of co-localization with Pex14-mChe PMID:37028652
- PEX13 (peroxin PEX13): reduction of function, classical genetics, cytosolic mislocalization of peroxisomal matrix protein PMID:7507454
- PEX5 (Pex5p): null, classical genetics, glucose-containing, loss of the Aim39p peroxisomal signal in the null mutant grown on glucose-containing media PMID:35563734; null, classical genetics, glucose-containing, loss of the Mgt1p peroxisomal signal in the null mutant grown on either glucose- or oleate-containin PMID:35563734; null, classical genetics, glucose-containing, loss of the Pls1p peroxisomal signal in the null mutant grown on glucose-containing media PMID:35563734; 9 more
- PEX15 (Pex15p): reduction of function, classical genetics, cytosolic mislocalization of peroxisomal matrix protein PMID:7507454; null, classical genetics, cytosolic mislocalization of peroxisomal matrix protein PMID:9405362
- PEX12 (ubiquitin-protein ligase peroxin 12): null, classical genetics, unable to import peroxisomal matrix proteins; localize to the cytosol PMID:11370741
- PEX4 (E2 ubiquitin-protein ligase peroxin 4): reduction of function, classical genetics, peroxisomal matrix protein mislocalized to cytosolic fraction PMID:2568633
- PEX19 (Pex19p): null, classical genetics, peroxisomal membrane proteins mislocalized to the cytosolic fraction PMID:10637226; null, classical genetics, required for sorting Pxa1p to peroxisomal membranes based on loss of co-localization with Pex14-mChe PMID:37028652
- PEX7 (Pex7p): null, classical genetics, oleate-containing, loss of the Ptc1p peroxisomal signal in the null mutant grown on oleate-containing media PMID:35563734
